# synchronous neurotransmitter secretion (GO:0071911)

Organism: Mus musculus
Source: miEAA, GO Annotations indirect mature

microRNAs (8):
mmu-miR-34a-5p mmu-miR-24-3p mmu-miR-19b-3p mmu-miR-301b-3p mmu-miR-324-3p mmu-miR-7b-5p mmu-miR-17-5p mmu-miR-34b-5p
